Organism: Mus musculus
Source: Gene Ontology annotations
Aspect: biological process
Further genes annotated only to more specific terms: 419
Evidence codes: IEA electronic annotation; IMP mutant phenotype; ISO sequence orthology

Genes annotated directly (5):
- Aqp1 (aquaporin 1): acts upstream of or within, IMP PMID:18511498
- Tyro3 (TYRO3 protein tyrosine kinase 3): acts upstream of or within, IMP (occurs in platelet) PMID:15650770
- Axl (AXL receptor tyrosine kinase): acts upstream of or within, IMP (occurs in platelet) PMID:15650770
- Mertk (MER proto-oncogene tyrosine kinase): acts upstream of or within, IMP (occurs in platelet) PMID:15650770
- Serpine2 (serine (or cysteine) peptidase inhibitor, clade E, member 2): acts upstream of or within, IMP PMID:16319172; ISO

Genes annotated directly: involved in, IEA; ISO (5):
- Abca12 (ATP-binding cassette, sub-family A member 12)
- Cklf (chemokine-like factor)
- Furin (furin, paired basic amino acid cleaving enzyme)
- Pcsk6 (proprotein convertase subtilisin/kexin type 6)
- Stx1a (syntaxin 1A (brain))

GO term: secretion by cell
The controlled release of a substance by a cell.
Identifier: GO:0032940
Synonyms: cellular secretion
Parent terms: is a secretion; is a export from cell
Child terms with annotated genes: exocytosis (213); protein secretion (142); L-glutamine secretion (2); glutamate secretion (16); signal release (208); catecholamine secretion (11); secretion by lung epithelial cell involved in lung growth (3); glycine secretion (1); extracellular matrix constituent secretion (6)
